Organism: Homo sapiens
Source: CellMarker 2.0
Tissue: Stomach
Condition: Gastric Cancer

Marker genes (3):
- IL17A (interleukin 17A): experiment (PMID 34054812, 34976204)
- IL17RA (interleukin 17 receptor A): experiment (PMID 34054812)
- RORC (RAR related orphan receptor C): experiment (PMID 34054812)

Cell type: T helper 17(Th17) cell, Stomach, Gastric Cancer
Cell Ontology: CL:0000899
Papers: Immune Landscape of Gastric Carcinoma Tumor Microenvironment Identifies a Peritoneal Relapse Relevant Immune Signature. Frontiers in immunology 2021 (PMID 34054812) | Single-cell RNA sequencing reveals a pro-invasive cancer-associated fibroblast subgroup associated with poor clinical outcomes in patients with gastric cancer. Theranostics 2022 (PMID 34976204)
